# GOBP_POSITIVE_REGULATION_OF_MONOATOMIC_ANION_TRANSPORT

Organism: Mus musculus
Source: MSigDB 2026.2.Mm, GO biological process

positive regulation of monoatomic anion transport

Members (7):
- Clcn2 (chloride channel, voltage-sensitive 2)
- Ptafr (platelet-activating factor receptor)
- Slc26a9 (solute carrier family 26, member 9)
- Tcaf1 (TRPM8 channel-associated factor 1)
- Slc26a6 (solute carrier family 26, member 6)
- Trpa1 (transient receptor potential cation channel, subfamily A, member 1)
- Slc26a4 (solute carrier family 26, member 4)

Exact source: GO:1903793
